CASQ2-related catecholaminergic polymorphic ventricular tachycardia
Homo sapiens, Orphanet rare diseases and associated genes

Identifier: ORPHA:730631
Parent terms: is a Catecholaminergic polymorphic ventricular tachycardia

Associated genes (1):
- CASQ2 (calsequestrin 2): disease-causing germline mutation(s), PMID:20301466
